Organism: Caenorhabditis elegans
Source: Gene Ontology annotations
Aspect: biological process
Evidence codes: IBA biological aspect of ancestor; IEA electronic annotation; ISS sequence or structural similarity

Genes annotated directly (3):
- C14B1.3 (F-box domain-containing protein): involved in, IBA
- C33G3.4 (putative beta-mannosidase): involved in, IBA
- png-1 (Peptide-N(4)-(N-acetyl-beta-glucosaminyl)asparagine amidase): involved in, IEA; ISS; IBA

Genes annotated directly: involved in, IEA (13):
C04E12.4, C04E12.5, C17B7.5, C17D12.3, F35F10.1, T20D4.3, txt-11, W04G5.4, W04G5.5, W04G5.9, W09G12.8, Y47H9A.1, Y50D4B.4

Further genes annotated to more specific terms (4):
- F10C2.5 (alpha-1,2-Mannosidase)
- chhy-1 (Chondroitin hydrolase)
- ZC506.1 (alpha-1,2-Mannosidase)
- sul-1 (Putative extracellular sulfatase Sulf-1 homolog)

GO term: glycoprotein catabolic process
The chemical reactions and pathways resulting in the breakdown of a glycoprotein, a protein that contains covalently bound glycose (i.e. monosaccharide) residues; the glycose occurs most commonly as oligosaccharide or fairly small polysaccharide but occasionally as monosaccharide.
Identifier: GO:0006516
Synonyms: glycoprotein breakdown; glycoprotein catabolism; glycoprotein degradation
Parent terms: is a glycoprotein metabolic process; is a protein catabolic process; is a carbohydrate derivative catabolic process
Child terms with annotated genes: proteoglycan catabolic process (2); ubiquitin-dependent glycoprotein ERAD pathway (2)
